# peeling skin syndrome type A

Organism: Homo sapiens
Source: GenCC gene-disease validity submissions

Genes (3):
- CHST8 (carbohydrate sulfotransferase 8): supportive (autosomal recessive, Orphanet) PMID:22289416; limited (autosomal recessive, G2P) PMID:22289416
- FLG2 (filaggrin 2): supportive (autosomal recessive, Orphanet) PMID:28884927
- SERPINB8 (serpin family B member 8): supportive (autosomal recessive, Orphanet) PMID:27476651

Identifier: MONDO:0014555
